# polycystic kidney disease 5

Organism: Rattus norvegicus
Source: Rat Genome Database disease ontology annotations
Evidence codes: ISO sequence orthology

A autosomal recessive polycystic kidney disease that has material basis in autosomal dominant inheritance of homozygous mutation in the DZIP1L gene on chromosome 3q22.

Genes annotated directly (1):
- Dzip1l (DAZ interacting zinc finger protein 1-like): ISO from OMIM; ISO from ClinVar PMID:25741868

Identifier: DOID:0080273
Synonyms: DZIP1L-RELATED CONDITION; PKD5
Parent terms: is a autosomal recessive polycystic kidney disease
